Gene list: monotherapy
Species: Homo sapiens
Database: Harmonizome dataset GeneRIF Biological Term Annotations
Set type: biological term
Association: gene-biological term associations from literature-supported statements describing functions of genes
Measurement: association by literature curation

Genes (40):
ABCB1, ABCC8, AGT, APOE, ATIC, BRCA1, CACNA1C, CRBN, CRP, CYP17A1, CYP3A4, DHFR, DPYD, EGFR, ERBB2, ERCC2, ESR2, HBA1, IFNA1, IL1B, IL6, ITGAX, ITPA, KCNJ11, KRAS,
MET, MTHFR, NAMPT, NPC1L1, NR1I2, OLIG3, RB1, REV3L, RRM1, SCN1A, SLC30A8, TNFAIP3, TYMS, UGT1A1, UGT1A4
